# Ritscher-Schinzel syndrome

Organism: Rattus norvegicus
Source: Rat Genome Database disease ontology annotations
Evidence codes: ISO sequence orthology

A syndrome characterized by craniofacial (prominent occiputal and forehead, hypertelorism, ocular coloboma, cleft palate), cerebellar (Dandy-Walker malformation, cerebellar vermis hypoplasia) and cardiac (tetralogy of Fallot, atrial and ventricular septal defects) anomalies.

Genes annotated directly (2):
- Ccdc22 (CCC complex scaffolding subunit CCDC22): ISO from CTD
- Washc5 (WASH complex subunit 5): ISO from CTD; ISO from ClinVar PMID:23455931

Further genes annotated to more specific terms (3):
Dpysl5 Dok7 Vps35l

Identifier: DOID:0060565
Synonyms: 3C syndrome; CCC dysplasia; craniocerebellocardiac dysplasia; Dandy-Walker-like malformation with atrioventricular septal defect; RTSC
Parent terms: is a monogenic disease; is a atrial heart septal defect; is a Dandy-Walker syndrome; is a Multiple Abnormalities; is a Craniofacial Abnormalities
Child terms with annotated genes: Ritscher-Schinzel syndrome 1 (1); Ritscher-Schinzel syndrome 2 (2); Ritscher-Schinzel Syndrome 4 (1); Ritscher-Schinzel Syndrome 3 (1)
